Corynebacterium ulcerans: curated Gene Ontology annotations
Source: UniProt-GOA
Evidence codes: ISS sequence or structural similarity

sphingomyelin phosphodiesterase D activity (molecular function, GO:0050290)
- pld (Phospholipase D): enables, ISS
